Module: TBA (M221)
Species: Homo sapiens
Database: Blood transcription modules (Li and others, 2014)

Genes (16):
- ASIC5 (acid sensing ion channel subunit family member 5)
- CCDC144C /// LOC100134159
- CCDC26 (CCDC26 long non-coding RNA)
- ESCO2 (establishment of sister chromatid cohesion N-acetyltransferase 2)
- IFNA4 (interferon alpha 4)
- IFNA7 (interferon alpha 7)
- LBX1 (ladybird homeobox 1)
- LINC03122 (long independently transcribed non-coding RNA 3122)
- LOC100287227 /// LOC100292133
- LOC100290132
- LOC145845 (uncharacterized LOC145845)
- MST1 /// MST1P2 /// MST1P9
- NPHP3-AS1 (NPHP3 antisense RNA 1)
- POU4F2 (POU class 4 homeobox 2)
- RNF17 (ring finger protein 17)
- TRIM49 (tripartite motif containing 49)
